Inclusion body myositis
Homo sapiens, Enrichr library Rare Diseases GeneRIF ARCHS4 Predictions

Set type: genes associated with a disease
Resource: https://www.ncbi.nlm.nih.gov/gene/about-generif

Genes (200):
PILRA, MAN2B1, IFI30, SIGLEC1, LILRB3, MMP19, OGFR, LAP3, CTSB, TLR8, NFKBIE, TRAF1, SBNO2, ZNF865, PSAP, IL1RN, ADPRH, STAT3, NFKB1, CMTR1, GPR84, ISY1-RAB43, LACTB, IRAK2, NFE2L1,
SLC43A2, FURIN, SPI1, WI2-1896O14.1, RELB, EHD4, FBRS, OPTN, SZRD1, ARHGEF11, RXRA, USF2, PML, PPP1R18, MAPKAPK2, CCR5, PLEKHO1, DHX58, BCL3, TGFB1, ZNF710, TLR2, CTSD, CD274, PLAUR,
TOM1, SIRPA, RAB35, TNIP1, LAPTM5, CD68, GRINA, MOB3C, PRKACA, OGDH, AMPD3, CEBPB, IFNGR2, IGF2R, EFHD2, PACSIN2, PLEKHM2, ARAP1, DRAM1, EHBP1L1, HCK, TNFAIP2, IL10RA, VASP, MX2,
ANXA11, ZNFX1, DNASE1L1, ARHGEF2, GNAI2, TRIP10, ZC3H12A, NCF2, WDR1, ITGAX, LITAF, CTDSP1, SLC15A3, WDTC1, SLAMF7, TNFRSF1A, ELF4, RAB5C, STX11, GRAMD1A, PPP1R12C, HELZ2, LGALS9, CCR1, CCRL2,
IRF7, ELL, LILRB2, SLC2A6, GADD45B, TYMP, THEMIS2, TFEB, NOD2, NUCB1, PRKCD, METRNL, CD40, BCL6, TFE3, OASL, TMBIM1, STAT6, SDF4, RNF19B, CMPK2, TMEM127, PTPN1, PNPLA6, TNFRSF14,
GAK, MSC, SQOR, STK40, TYROBP, OAS2, EHD1, PPARD, RIPK1, C1QA, FCGRT, IER3, ARHGAP31, PIK3R5, B4GALT5, FOSL2, MGAT1, KIF1C, MAP7D1, ADORA2A, ABCD1, SECTM1, ACSL1, SPSB1, TICAM1,
ZYX, MVP, SOCS3, SRC, SIGLEC9, CD14, ICAM1, RAPGEF1, MYO9B, HLA-A, PARP10, NINJ1, ANXA6, NFKB2, LRP10, DENND5A, OSCAR, IFIT3, CD4, ENG, ZDHHC5, GAA, TAP1, IRF5, LILRB4,
ARL8A, TCIRG1, TRIM25, TPCN1, TNFRSF1B, SYNPO, FLII, GBP2, EMILIN2, GRN, CTSZ, MAP2K3, LAMP1, C1QC, CHMP4B, PLEKHO2, CAPZB, TLN1, PIM3, SPHK1, RHOQ, AP5B1, UNC93B1, PFKFB3, LYN
